Compound: Sulfmorpholid
Species: Homo sapiens
Database: Probes & Drugs

Targets (4):
- AMPC: biochemical pActivity 6.25
- CA12 (carbonic anhydrase 12): biochemical pActivity 5.04
- CA14 (carbonic anhydrase 14): biochemical pActivity 4.31
- CA7 (carbonic anhydrase 7): biochemical pActivity 6.33
